# glutamate metabolic process

Organism: Homo sapiens
Source: Harmonizome dataset GO Biological Process Annotations 2025
Set type: biological process
Association: gene-biological process associations from curated gene annotations
Measurement: association by literature curation

The chemical reactions and pathways involving glutamate, the anion of 2-aminopentanedioic acid. (Gene Ontology, GO_0006536)

Genes (21):
ALDH18A1, GGT1, GRID1, ST20-MTHFS, ATAT1, OAT, GLS2, GOLT1A, PRODH2, AADAT, NAGS, FPGS, PRODH, ALDH5A1, GRID2, DGLUCY, GCLM, GAD1, GOT2, GCLC, GLUL

Link: http://amigo.geneontology.org/amigo/term/GO:0006536
